GO term: cardiac neural crest cell migration involved in outflow tract morphogenesis
Species: Macaca mulatta
Database: Gene Ontology annotations
Description: The orderly movement of a neural crest cell from one site to another that will contribute to the morphogenesis of the outflow tract.
Identifier: GO:0003253
Parent terms: is a neural crest cell migration; is a cell migration involved in heart development; part of cardiac neural crest cell development involved in outflow tract morphogenesis
Aspect: biological process
Evidence codes: IEA electronic annotation

Genes annotated directly: involved in, IEA (5):
CDC42 EDN1 EDNRA FOLR1 PITX2
